GO term: hemidesmosome assembly
Species: Homo sapiens
Database: Gene Ontology annotations
Description: Assembly of hemidesmosomes, integrin-containing protein complexes that bind to laminin in the basal lamina. Hemidesmosomes form the contact between the basal surface of epithelial cells and the underlying basal lamina.
Identifier: GO:0031581
Parent terms: is a cell-substrate junction assembly
Aspect: biological process
Evidence codes: IBA biological aspect of ancestor; IDA direct assay; IEA electronic annotation; IMP mutant phenotype

Genes annotated directly (6):
- COL17A1 (collagen type XVII alpha 1 chain): involved in, IDA PMID:12482924
- DST (dystonin): involved in, IDA PMID:12482924
- ITGB4 (integrin subunit beta 4): involved in, IDA PMID:12482924; IMP (occurs in zone of skin) PMID:23496044; IEA
- LAMA3 (laminin subunit alpha 3): involved in, IEA
- LAMC1 (laminin subunit gamma 1): involved in, IMP PMID:15159456
- PLEC (plectin): involved in, IDA PMID:12482924; IBA
